negative regulation of intrinsic apoptotic signaling pathway by p53 class mediator (GO:1902254)
Homo sapiens, miEAA, GO Annotations mature

microRNAs (1):
- hsa-miR-21-5p
